ESD
Homo sapiens, Harmonizome dataset Pathway Commons Protein-Protein Interactions

esterase D. This gene encodes a serine hydrolase that belongs to the esterase D family. The encoded enzyme is active toward numerous substrates including O-acetylated sialic acids, and it may be involved in the recycling of sialic acids. This gene is used as a genetic marker for retinoblastoma and Wilson's disease. [provided by RefSeq, Feb 2009] (NCBI Entrez Gene Database, 2098)

Link: http://www.ncbi.nlm.nih.gov/gene/2098
Set type: interacting protein
Association: protein-protein associations from low-throughput or high-throughput protein-protein interaction data
Measurement: association by data aggregation

Genes (678):
COPA, HMG20A, RPL10, PRKDC, GP1BB, HP1BP3, NUP155, CTSH, MACROH2A1, EEF1B2, RCC2, IPO7, IDH2, SCAP, ACTR3, CCT2, TRMT61A, ERLIN1, PSMA3, ALDH9A1, LRPPRC, PRPF3, ARID4A, CPSF7, MDN1,
CAPZB, NAA38, RPL6, ALYREF, SF1, SEC31A, SNRPD2, WARS1, BRMS1L, MEMO1, RBM14, VCAM1, BUB3, HK2, NAA15, MRPS23, HBG2, RAB10, GSTK1, EIF3D, KRT8, RPS10, PRRC2C, MAPRE1, RANBP1,
RPS23, FN1, SRM, CACYBP, TTLL12, ITGA4, HNRNPH1, RPL7A, KRT6A, PLEC, PRDX1, TCERG1, ACO2, AP2S1, RPL26, NDUFS3, DDX18, DDX1, RPL14, ADNP, MBD3, DNTTIP1, EPRS1, CCT5, SNRPF,
TUBB6, VDAC1, RALY, RBBP7, HIP1R, EDC4, LDHA, UBAP2L, AP2B1, XRCC5, GMPS, YWHAB, CCAR1, ADSL, HNRNPF, ATP5F1B, DRG1, SDHB, SLC2A1, RPL19, GTF2B, ETF1, HNRNPDL, EBNA1BP2, GSTP1,
ITGB1, EHMT2, YTHDF2, DNAJC7, CAPRIN1, CRKL, RPS2, YWHAE, RPS11, CHMP2A, SIN3A, RPL32, DDB2, KPNB1, MYL4, HBA2, VDAC2, KRT19, SF3B3, APRT, CSNK2A1, PSMA7, CAPNS1, MCM5, RPL8,
KDM1A, PNP, NAT10, DECR1, VTA1, RBM4, DAZAP1, RPN1, IMMT, PFDN2, RPS6, LMNA, RPL23, NDUFS1, TBC1D15, TUBB4B, PABPC1, NUP210, HSPA5, RBBP4, GLRX3, CHCHD3, HSPD1, RPS3A, SNU13,
PUM1, ESYT1, HMG20B, BYSL, HDAC2, PPIH, CLTC, CDYL, HNRNPA2B1, FBL, BCL11B, HSP90AA1, VBP1, EEF2, LYPLA2, ITGA5, UBC, PHF21A, KRT2, PMVK, RERE, TBL1XR1, UCK2, STON2, ANXA1,
NUP214, MACROD1, KHSRP, KRT1, NTPCR, DIAPH1, LAP3, PSMD13, COASY, MACF1, PFDN5, IGF2BP2, S100A7, SRP9, EIF4A3, PFKP, GALK1, RAVER1, EIF2S1, MCM3, PTBP1, NONO, HNRNPH3, ING2, ALDH18A1,
CCT7, DCAF11, CLTA, ARL2, TRAF6, RREB1, H1-5, SUMO2, ACP1, HSD17B10, ING1, RPS19, RPS5, AP2M1, RPL36, TOMM34, BRMS1, DHX16, TUFM, HADHA, SDHA, EEF1E1, LGALS1, DCAF1, CCT3,
PIN1, EIF3L, EIF3C, TCP1, PSMD2, EIF3A, TRIM28, RAB35, ZBTB2, GAPDH, DHX15, ACSM3, TMPO, RPL18A, ATXN2L, PFN1, DDX5, UPF1, TRAP1, SNRPA1, RAN, SFPQ, SEPTIN7, TRERF1, STOM,
HBE1, MARS1, YWHAG, WDR36, NUP205, ANXA2, HBZ, VPS35, NAMPT, PHF12, PCM1, IGHG1, PHB2, KPNA2, MTA3, SRSF6, FERMT3, U2AF2, ANKHD1, STIP1, PCBP1, MAP4, DDX21, AMBRA1, NANS,
ACADM, G3BP1, PPA1, RPL23A, HNRNPM, MCM7, ATAD3A, CD2AP, PTPN23, MTHFD1, TAGLN2, ARCN1, PPIL1, IGF2BP1, CTBP1, BOLA2, STAT5B, PSMD11, SAP30L, ATP5PO, RPS14, GART, MYH10, RPS15A, LARS1,
SRI, EIF4G1, PHF5A, PRMT5, PICALM, PHB1, RPS3, NDUFA2, BBX, IKZF2, GATAD2A, NAPA, TNRC18, GANAB, SNRNP200, CNOT1, PCMT1, FUBP1, ZNF592, ZNF827, RBM3, PARP1, RPS26, PFKL, PCBP2,
SEC61B, HIP1, RFC4, FLNC, PPP1CA, YARS1, PSMD9, S100A8, RPS4X, APOE, DHX30, ABCE1, EPS15L1, CHMP4B, IGF2R, SIN3B, CHD4, GCN1, MIER3, EIF3B, CNBP, PYCR1, PAFAH1B3, PDCD6IP, RPA1,
RPL27A, NUDC, CSE1L, PRMT1, RSL1D1, ARF5, DNM2, PWWP2A, SAR1B, STMN1, RPS28, FLNA, RPL38, ZMYM3, GOLGA7, SINHCAF, XPO5, ZNF217, VARS1, KRT9, PTPN11, LDHB, SCRIB, KPNA4, WDTC1,
NOP56, CSNK2B, PABPC4, IQGAP1, DNMT1, PSMA4, UBE2M, FUBP3, KRT16, SRSF1, ELAVL1, FASN, RPL13, LMNB1, ZNF687, TIA1, PRDX2, PSMD12, RPL31, MRTO4, SHMT2, TIAL1, HDIP1, RPL4, HNRNPU,
MDH2, MYBBP1A, TTC9C, MIF, GNB1L, H2BC13, EEF1D, LARP1, RPS13, ENO1, NUCLEOLIN, ARID5B, RCOR1, BLVRB, LRRC59, EIF4H, QKI, HNRNPC, SAP130, MTA2, IARS1, ACTR2, PPP1CB, PRDX3, HNRNPA3,
GSE1, ITSN2, IKZF1, ETFA, MSN, KRT10, MTREX, RPL15, DARS1, TYMS, MBD2, MCM2, RPS16, IST1, SART3, RCOR2, DIMT1, RPL17, CFL1, ZNF512B, MBNL1, EIF4E, BCL11A, TARDBP, RAC2,
HNRNPAB, NACA, GNAI3, WDR5, HMGB1, SNRPD1, RAB5C, RPS21, PDCD10, SNX3, PRKAA1, HNRNPR, NRBF2, FKBP4, LYPLA1, MCC, DDX39B, DBN1, PPT1, MDH1, PGAM5, RPL22, MRPL43, SEC24C, KPNA3,
GATAD1, VASP, SLC25A5, RACK1, NPM1, PRPF8, VCL, MATR3, RPS18, CDK2AP1, SLIRP, AKR7A2, TFRC, RPS27, SRSF9, KDM5A, EIF4A1, PSMB2, CCT8, EIF3E, KIF2C, FARSB, HNRNPD, CBX3, HSPB1,
BEND3, PSMA5, PSME3, NSUN2, VCP, RPL28, PFDN6, HMGB2, ACAT1, SYNCRIP, ILF3, MAPK1, SNRNP70, PA2G4, HSP90AB1, CAD, PSMB1, ARID4B, SDCBP, NUDT21, RPSA, DCAF17, HDAC1, ALDH7A1, EIF4G2,
RPS8, TUBB, NUP93, RPL10A, TNPO1, HNRNPA0, KPNA1, INPPL1, MIER1, RARS1, RPLP0, RAP1B, CBL, SUDS3, HLA-B, ACTC1, RPL35, SSRP1, CCT6A, EMSY, CDK1, DCAF5, H3-4, HBG1, PRDX6,
PTGES3, H1-10, HSPA8, AGFG1, PSMC5, MRPL19, CIRBP, ZNF516, RPL5, H4C6, GRB2, ZNF609, PPP2R1A, ALDOA, ANKRD17, PPP1CC, EMD, AIMP2, RBMX, ADH5, DDX42, UTP18, ADAMTSL4, PDHA1, RPS20,
PIK3R2, HSPE1, IPO5, MIDEAS, TXN, GATAD2B, DDX3X, SPTBN1, SMARCA4, HEATR1, AK2, CHD3, RPL30, CCT4, HNRNPA1, ZNF521, ATP5ME, FSCN1, LONP1, RPS9, CLIC1, YBX1, HMGA1, KPNA6, QARS,
EIF3I, FLNB, HNRNPK, SND1, RPS25, ZYX, ATP5F1C, ARPC4, MIER2, HSPA1B, HSPA9, CBR1, TFAM, ZMYM2, PSMA6, PPID, DDOST, PSMC6, RPL12, PES1, ASNS, TLN1, MCM6, ECHS1, MCM4,
PI4KA, PKM, SRP14, DYNC1H1, MTA1, TOP2A, SMARCA5, H1-4, DDA1, DDX17, SYK, DDB1, RPL7, LSM3, XRCC6, TOP1, SAP30, YES1, CAPN1, KIDINS220, EIF3K, CAPZA1, TPR, SEPTIN9, PDCD6,
FUS, PSMA1, CAND1, RPL11, EFTUD2, ANP32B, ZMYND8, YWHAZ, LTA4H, NQO1, RCOR3, RPL18, PSMB6, KRT18, UBL5, HNRNPL, ANKFY1, VAMP8, PHGDH, MYO18A, VIM, RB1, PGK1, CSNK1A1, CTSD,
IDH3A, PPIA, TARS1
